Organism: Gallus gallus
Source: Gene Ontology annotations
Aspect: biological process
Evidence codes: IBA biological aspect of ancestor; IEA electronic annotation

Genes annotated directly (3):
- FA2H (fatty acid 2-hydroxylase): involved in, IBA; IEA
- SMPD1 (sphingomyelin phosphodiesterase 1): involved in, IBA; IEA
- SMPD4 (sphingomyelin phosphodiesterase 4): involved in, IBA; IEA

Genes annotated directly: involved in, IBA (11):
AGK, DEGS1, DEGS2, SGMS1, SGMS2, SMPD2, SPTLC1, SPTLC3, SPTSSA, SPTSSBL, TLCD3B

Genes annotated directly: involved in, IEA (4):
- ASAH1 (N-acylsphingosine amidohydrolase (acid ceramidase) 1)
- CERS6
- KDSR (3-ketodihydrosphingosine reductase)
- SAMD8 (sterile alpha motif domain containing 8)

Genes annotated directly: involved in, IEA; IBA (6):
CERS1, CERS2, CERS3, CERS4, CERS4L, CERS5

Further genes annotated to more specific terms (14):
GAL3ST1, UGT8L, B4GALT6, ST3GAL2, B4GALT5, ST6GALNAC4, ST3GAL3, UGCG, PNPLA1, B4GALT4, ST6GALNAC5, ST8SIA6, ST6GALNAC6, PNPLA1L

GO term: ceramide biosynthetic process
The chemical reactions and pathways resulting in the formation of ceramides, any N-acylated sphingoid.
Identifier: GO:0046513
Synonyms: ceramide anabolism; ceramide biosynthesis; ceramide formation; ceramide synthesis
Parent terms: is a ceramide metabolic process; is a sphingolipid biosynthetic process
Child terms with annotated genes: lactosylceramide biosynthetic process (2); ganglioside biosynthetic process (8); glucosylceramide biosynthetic process (2); galactosylceramide biosynthetic process (3); omega-hydroxyceramide biosynthetic process (2)
